Organism: Homo sapiens
Source: miEAA, NPInter mature

microRNAs (1):
- hsa-miR-130b-3p

microRNA set: BDNF-AS
